carcinoma, non-small-cell lung; lung neoplasms
Homo sapiens, Harmonizome dataset GAD Gene-Disease Associations

disease cluster belonging to disease group cancer (Genetic Association Database)

Set type: disease
Association: gene-disease associations curated from genetic association studies
Measurement: genetic association by data aggregation from genome-wide association and other genetic association studies

Genes (11):
CLPTM1L, EGFR, KRAS, MMP1, MMP12, MMP2, MMP3, MMP7, MMP9, TERT, TP53
